solute:monoatomic cation symporter activity
Pseudomonas aeruginosa PAO1, Gene Ontology annotations

Enables the transfer of a solute or solutes from one side of a membrane to the other according to the reaction: solute(out) + cation(out) = solute(in) + cation(in).

Identifier: GO:0015294
Parent terms: is a monoatomic cation transmembrane transporter activity; is a symporter activity
Child terms with annotated genes: carbohydrate:monoatomic cation symporter activity (3); amino acid:monoatomic cation symporter activity (7); solute:proton symporter activity (10); monoatomic anion:monoatomic cation symporter activity (1); solute:sodium symporter activity (9); nucleobase:monoatomic cation symporter activity (1)
Aspect: molecular function
Evidence codes: IBA biological aspect of ancestor

Genes annotated directly (2):
- PA5530 (MFS dicarboxylate transporter): enables, IBA
- pcaT (dicarboxylic acid transporter PcaT): enables, IBA

Further genes annotated to more specific terms (21):
- PA3641 (amino acid permease)
- PA0216 (malonate transporter MadM)
- PA2252 (AGCS sodium/alanine/glycine symporter)
- PA5473 (hypothetical protein)
- PA4822 (hypothetical protein)
- mucK (cis,cis-muconate transporter MucK)
- PA0119 (C4-dicarboxylate transporter DctA)
- dctA (C4-dicarboxylate transport protein)
- putP (sodium/proline symporter PutP)
- PA5291 (choline transporter)
- PA2042 (serine/threonine transporter SstT)
- PA0846 (sulfate transporter CysZ)
- PA1682 (MFS metabolite transporter)
- gltP (glutamate/aspartate:proton symporter)
- trkH (potassium uptake protein TrkH)
- fruA (PTS system fructose-specific transporter subunit IIBC)
- PA2533 (sodium:alanine symporter)
- lldP (L-lactate permease)
- gltS (glutamate/sodium ion symporter GltS)
- uraA (uracil permease)
- PA2068 (major facilitator superfamily transporter)
